Eosinophilic esophagitis
Homo sapiens, Enrichr library PheWeb 2019

Set type: genes mapped to variants associated with a trait
Resource: http://pheweb.sph.umich.edu/

Genes (21):
FER NHSL2 GLIS3 PIK3C3 CAPZB DISP1 GRID2 ANXA4 ACE2 TPO RERGL CELF2 CAPN13 CXCR3 PIR PIN4 GALNT14 KDM6A SDK1 LAG3 DMAC1
